# Axenfeld-Rieger syndrome type 1

Organism: Danio rerio
Source: Alliance of Genome Resources disease annotations
Evidence codes: IEA electronic annotation

An Axenfeld-Rieger syndrome characterized by abnormal development of the anterior segment of the eye, and results in blindness from glaucoma in approximately 50% of affected individuals that has material basis in heterozygous mutation in the homeobox transcription factor gene PITX2 on chromosome 4q25.

Associated genes (2):
- hmgn2 (high mobility group nucleosomal binding domain 2): implicated via orthology, IEA based on Hmgn2 (Mmu)
- pitx2 (paired-like homeodomain 2): implicated via orthology, IEA based on PITX2 (Hsa), Pitx2 (Mmu)

Identifier: DOID:0110120
Synonyms: RGS; RIEG; RIEG1; Rieger syndrome type 1
Parent terms: is a umbilical hernia; is a myotonic dystrophy type 1; is a anodontia; is a Axenfeld-Rieger syndrome; is a anus disease; is a Facies; is a Corneal Opacity; is a Craniofacial Abnormalities
